Transcription factor: ZNF175 (zinc finger protein 175)
Species: Homo sapiens
Database: ChEA3 tissue library, pancreas
Content: genes co-expressed with the factor in samples of this tissue

Co-expressed genes (300):
BRAF, MAP3K2, ZFP28, ARHGEF12, UBR3, ZNF510, TMEM170B, GPRASP3, MFSD6, DPP8, ZNF25, MTMR3, HIPK3, NCOA1, EPC2, FHIP2A, AFTPH, USP34, XRN1, PDZD8, MIGA1, DENND6A, LONRF2, TAB2, EPB41L3,
GOLM2, AKAP11, WAC, METTL14, ATG2B, ZFP3, SYT11, ARL15, BLTP1, SEC24B, SOS2, SEC24D, PPM1A, GPRASP1, TNKS, THAP5, RCAN3, TTBK2, ARMCX4, FRS2, CEP120, PJA2, KLHDC10, BICRAL, ZBTB6,
HCFC2, RAB39B, MAP2, NR3C2, IDS, ZC3H12C, KDM4C, TMEM178B, PEG3, ELL2, EPM2AIP1, SNX13, ZNF654, VWA5A, TAPT1, ENPP2, UFL1, HS6ST3, LRRC37A16P, KIAA0319, DCAF10, TMED8, AFF1, LZTFL1, GPRIN3,
RAB22A, ZBTB21, RAB3GAP1, PCM1, DOP1A, CDS2, LATS1, SMAD4, RNF111, DNAJC6, SLC7A2, CERKL, USP38, SYNJ1, ATF2, TOX, KCND3, UBE2D3, TMOD2, KAT6A, HIPK1, PUM2, ARFGEF3, MTMR7, BPNT2,
GRK3, EIF4E3, BBS12, PLEKHF2, ZNF148, ECPAS, MEF2A, ZNF81, RNF6, ATMIN, IL6ST, GPR75, CYLD, CIPC, AFF4, PDS5B, TRIM23, IPMK, KIF5A, ZNF615, GIGYF2, SETBP1, FBXO30, GABRB3, NUDT3,
APC, RAB3GAP2, WDR7, NLGN1, KDM7A, NR2C2, SENP6, SOCS4, FAM135A, ZRANB1, MACO1, SERINC1, ZMYND11, BRAP, ENAM, CNOT6L, THUMPD3, LRRC4, PNMA2, HERC1, CAPN7, MSL2, HELQ, TNKS2, POLK,
SLC23A2, PRKAR1A, CLOCK, SLC8A3, ZNF132, IRAK4, PAM, PAFAH1B1, CTA-246H3.8, SIK3, KCTD18, HIVEP2, USP30, WDR47, CPEB4, UNC13A, IGIP, C9orf72, XPR1, ZDHHC21, ELAPOR1, CREB3L2, ATP6V1B2, SMARCA2, VPS13C,
PHF3, LIG4, PGR, TMOD1, EAF1, LNPEP, LYSMD3, STXBP5L, RICTOR, RAB21, ST8SIA3, AKT3, AP1G1, PXK, GGA2, RPS6KA3, ARPP19, PLCL2, GNAQ, ENPP4, SNX25, PDK3, RSBN1, VPS54, ZNF24,
ZBTB14, WDFY3, PLEKHM3, RASGRP1, HLF, FOXO1, STAM2, TMX4, UNC79, GPRASP2, SMAD5, HTR1F, SAMTOR, DENND4C, NRCAM, UBE2J1, RGS22, DENND4A, SECISBP2L, STXBP5, MID2, TMEM167B, HEATR5B, TRAF6, ARCN1,
CLGN, SAR1B, VEZF1, CPE, ZHX1, PP2D1, FEM1B, PRDM4, MYO5A, SOCS5, C1QTNF3-AMACR, PCDHB4, SPIRE1, RNF180, CNTN1, FAM169A, PARP8, PDE4D, PCDHB7, CCSER2, FAM135B, EYA3, SEPTIN3, MSANTD4, NBR1,
ATP9A, ZNF134, RAB30, R3HCC1L, FNDC3A, JAZF1, ATF6, MED23, ST18, SLC25A12, MEI4, SUCO, EIF4B, ATOSA, DNAJC27, FAP, CSDE1, VPS37A, OR2C3, PCDHGB3, RORA, CREBL2, RAPGEF4, SSR1, ZNF407,
SPOPL, ANKH, ANKRD17, BAG5, RC3H2, SMAD1, SERTM1, MARCHF8, GDAP1, ZNF507, TBCEL, ZNF641, MYCBP2, EPS15, PARM1, FBXO25, ASTN1, TBC1D9, NFASC, ZZZ3, GALNT13, JAKMIP2, MED13, NR1D2, JAK1
